Aquarana catesbeiana: curated Gene Ontology annotations
Source: UniProt-GOA
Evidence codes: EXP inferred from experiment; IC inferred by curator; IDA direct assay; IEP expression pattern; IMP mutant phenotype; IPI physical interaction; ISS sequence or structural similarity; NAS non-traceable author statement; TAS traceable author statement

G protein-coupled opsin signaling pathway (biological process, GO:0016056)
- RHO (Rhodopsin): involved in, ISS

G protein-coupled receptor signaling pathway (biological process, GO:0007186)
- fshb (Follitropin subunit beta): involved in, ISS
- cga (Glycoprotein hormones alpha chain): involved in, ISS

L-methionine cycle (biological process, GO:0033353)
- apip (Methylthioribulose-1-phosphate dehydratase): involved in, ISS

absorption of visible light (biological process, GO:0016038)
- RHO: involved in, ISS

anaphase-promoting complex-dependent catabolic process (biological process, GO:0031145)
- ube2s (Ubiquitin-conjugating enzyme E2 S): involved in, ISS

antigen processing and presentation of exogenous peptide antigen via MHC class II (biological process, GO:0019886)
- CTSE (Cathepsin E): involved in, ISS

autophagy of mitochondrion (biological process, GO:0000422)
- cisd2 (CDGSH iron-sulfur domain-containing protein 2): involved in, ISS

cGMP biosynthetic process (biological process, GO:0006182)
- P20968 (C-type natriuretic peptide 1): acts upstream of, ISS
- P18909 (Natriuretic peptides A): acts upstream of, ISS

cell migration (biological process, GO:0016477)
- cirbp (Cold-inducible RNA-binding protein): involved in, ISS

defense response to Gram-negative bacterium (biological process, GO:0050829)
- P39084 (Ranalexin): involved in, IDA PMID:8144672

defense response to Gram-positive bacterium (biological process, GO:0050830)
- P39084: involved in, IDA PMID:8144672

embryo development ending in birth or egg hatching (biological process, GO:0009792)
- cirbp: involved in, ISS

estradiol secretion (biological process, GO:0035938)
- fshb: involved in, IMP (occurs in Sertoli cell) PMID:8930616

exit from mitosis (biological process, GO:0010458)
- ube2s: involved in, ISS

free ubiquitin chain polymerization (biological process, GO:0010994)
- ube2s: involved in, ISS

gastrulation (biological process, GO:0007369)
- cirbp: involved in, ISS

growth plate cartilage chondrocyte differentiation (biological process, GO:0003418)
- P20968: involved in, ISS

growth plate cartilage chondrocyte proliferation (biological process, GO:0003419)
- P20968: involved in, ISS

heme catabolic process (biological process, GO:0042167)
- BLVRB (Flavin reductase (NADPH)): involved in, ISS

heme metabolic process (biological process, GO:0042168)
- bdh2 (Dehydrogenase/reductase SDR family member 6): involved in, ISS

hibernation (biological process, GO:0042750)
- cirbp: involved in, IEP PMID:10817911

hormone secretion (biological process, GO:0046879)
- Q8JIM3 (Growth hormone-releasing peptides): involved in, IDA PMID:11796493

hormone-mediated signaling pathway (biological process, GO:0009755)
- gnrh2 (Progonadoliberin-2): involved in, NAS PMID:11170016
- gnrh1 (Progonadoliberin-1): involved in, NAS PMID:11170016

mRNA export from nucleus (biological process, GO:0006406)
- fyttd1 (UAP56-interacting factor): involved in, ISS

mRNA stabilization (biological process, GO:0048255)
- cirbp: involved in, ISS

megakaryocyte differentiation (biological process, GO:0030219)
- BLVRB: involved in, ISS

mesenchyme migration (biological process, GO:0090131)
- Q52QH9 (Cardiac alpha actin 1): involved in, ISS
- Q52QH6 (Smooth muscle alpha actin): involved in, ISS
- Q52QH8 (Cardiac alpha actin 2): involved in, ISS
- Q52QH7 (Smooth muscle alpha actin): involved in, ISS

multicellular organismal-level water homeostasis (biological process, GO:0050891)
- SCNN1B (Epithelial sodium channel subunit beta): involved in, ISS

muscle contraction (biological process, GO:0006936)
- O57483 (Voltage-dependent L-type calcium channel subunit alpha-1S): involved in, ISS

negative regulation of insulin receptor signaling pathway (biological process, GO:0046627)
- BLVRB: involved in, ISS

negative regulation of nuclear-transcribed mRNA poly(A) tail shortening (biological process, GO:0060212)
- cirbp: involved in, ISS

neurogenesis (biological process, GO:0022008)
- cirbp: involved in, ISS

neuropeptide signaling pathway (biological process, GO:0007218)
- Q8JIM3: involved in, TAS PMID:11796493

positive regulation of appetite (biological process, GO:0032100)
- GHRL (Ghrelin): involved in, ISS

positive regulation of gene expression (biological process, GO:0010628)
- Q52QH9: involved in, ISS (has input UniProtKB:E1C3A6)
- Q52QH6: involved in, ISS (has input UniProtKB:E1C3A6)
- Q52QH8: involved in, ISS (has input UniProtKB:E1C3A6)
- Q52QH7: involved in, ISS (has input UniProtKB:E1C3A6)

positive regulation of steroid biosynthetic process (biological process, GO:0010893)
- cga: involved in, ISS

positive regulation of translation (biological process, GO:0045727)
- cirbp: involved in, ISS

positive regulation of ubiquitin protein ligase activity (biological process, GO:1904668)
- ube2s: involved in, ISS

pronephros development (biological process, GO:0048793)
- cirbp: involved in, ISS

prostaglandin biosynthetic process (biological process, GO:0001516)
- prxl2b (Prostamide/prostaglandin F synthase): involved in, ISS

protein K11-linked ubiquitination (biological process, GO:0070979)
- ube2s: involved in, ISS

receptor guanylyl cyclase signaling pathway (biological process, GO:0007168)
- P20968: involved in, ISS
- P18909: involved in, ISS

regulation of DNA-templated transcription (biological process, GO:0006355)
- ar (Androgen receptor): involved in, NAS PMID:13129498

regulation of autophagy (biological process, GO:0010506)
- cisd2: involved in, ISS

regulation of signaling receptor activity (biological process, GO:0010469)
- cga: involved in, ISS

relaxation of muscle (biological process, GO:0090075)
- P18087 (Parvalbumin alpha): involved in, IEP PMID:12637010

reproductive process (biological process, GO:0022414)
- gnrh2: involved in, NAS PMID:11170016
- gnrh1: involved in, NAS PMID:11170016

response to cold (biological process, GO:0009409)
- cirbp: involved in, ISS

siderophore biosynthetic process (biological process, GO:0019290)
- bdh2: involved in, ISS

sodium ion homeostasis (biological process, GO:0055078)
- SCNN1B: involved in, ISS

sodium ion transmembrane transport (biological process, GO:0035725)
- SCNN1B: involved in, ISS

telomere maintenance (biological process, GO:0000723)
- stn1 (CST complex subunit STN1): involved in, ISS

telomere maintenance via telomere lengthening (biological process, GO:0010833)
- stn1: involved in, ISS

thyroid hormone catabolic process (biological process, GO:0042404)
- dio3 (Thyroxine 5-deiodinase): involved in, IDA PMID:7664662

thyroid hormone metabolic process (biological process, GO:0042403)
- dio2 (Type II iodothyronine deiodinase): involved in, ISS

thyroid hormone transport (biological process, GO:0070327)
- P31779 (Transthyretin): involved in, IEP PMID:8477670; involved in, IC PMID:8477670

transducin-mediated opsin signaling pathway (biological process, GO:0141190)
- RHO: involved in, ISS

11-cis retinal binding (molecular function, GO:0005502)
- RHO: enables, ISS

2 iron, 2 sulfur cluster binding (molecular function, GO:0051537)
- cisd2: enables, ISS

3-hydroxybutyrate dehydrogenase activity (molecular function, GO:0003858)
- bdh2: enables, ISS

4-oxoproline reductase activity (molecular function, GO:0016617)
- bdh2: enables, ISS

DNA-binding transcription factor activity (molecular function, GO:0003700)
- ar: enables, IDA PMID:13129498

FMN reductase (NADH) activity (molecular function, GO:0052874)
- BLVRB: enables, ISS

FMN reductase (NADPH) activity (molecular function, GO:0052873)
- BLVRB: enables, ISS

G protein-coupled photoreceptor activity (molecular function, GO:0008020)
- RHO: enables, ISS

all-trans retinol 3,4-desaturase activity (molecular function, GO:0061896)
- cyp27c1 (Cytochrome P450 27C1): enables, ISS

androgen binding (molecular function, GO:0005497)
- ar: enables, IDA PMID:13129498

arginase activity (molecular function, GO:0004053)
- P49900 (Arginase, hepatic): enables, ISS

aspartic-type endopeptidase activity (molecular function, GO:0004190)
- CTSE: enables, ISS

biliverdin reductase [NAD(P)H] activity (molecular function, GO:0004074)
- BLVRB: enables, ISS

calcium ion binding (molecular function, GO:0005509)
- P18087: enables, ISS

enzyme binding (molecular function, GO:0019899)
- cirbp: enables, ISS

follicle-stimulating hormone activity (molecular function, GO:0016913)
- fshb: enables, ISS
- cga: enables, ISS

gonadotropin hormone-releasing hormone activity (molecular function, GO:0005183)
- gnrh2: enables, NAS PMID:11170016
- gnrh1: enables, NAS PMID:11170016

identical protein binding (molecular function, GO:0042802)
- P31779: enables, IPI with UniProtKB:P31779 PMID:8477670

ligand-gated sodium channel activity (molecular function, GO:0015280)
- SCNN1B: contributes to, ISS

mRNA 3'-UTR binding (molecular function, GO:0003730)
- cirbp: enables, ISS

mRNA binding (molecular function, GO:0003729)
- cirbp: enables, ISS
- fyttd1: enables, ISS

methylthioribulose 1-phosphate dehydratase activity (molecular function, GO:0046570)
- apip: enables, ISS

nuclear androgen receptor binding (molecular function, GO:0050681)
- ar: enables, ISS

nuclear receptor activity (molecular function, GO:0004879)
- thrb (Thyroid hormone receptor beta): enables, ISS
- thra (Thyroid hormone receptor alpha): enables, ISS
- ar: enables, IDA PMID:13129498

oxidoreductase activity, acting on the CH-CH group of donors, NAD or NADP as acceptor (molecular function, GO:0016628)
- bdh2: enables, ISS

oxidoreductase activity, acting on the CH-OH group of donors, NAD or NADP as acceptor (molecular function, GO:0016616)
- prxl2b: enables, ISS

peptidyl-cysteine S-nitrosylase activity (molecular function, GO:0035605)
- BLVRB: enables, ISS

protein homodimerization activity (molecular function, GO:0042803)
- cisd2: enables, ISS
- CRYAB (Alpha-crystallin B chain): enables, ISS

riboflavin reductase (NADPH) activity (molecular function, GO:0042602)
- BLVRB: enables, EXP PMID:2172227

ribosome binding (molecular function, GO:0043022)
- cirbp: enables, ISS

single-stranded telomeric DNA binding (molecular function, GO:0043047)
- stn1: enables, ISS

small molecule binding (molecular function, GO:0036094)
- ALB (Albumin): enables, IPI with CHEBI:230446 PMID:21147258

thyroid hormone binding (molecular function, GO:0070324)
- thrb: enables, ISS
- thra: enables, ISS
- P31779: enables, TAS PMID:21147258; enables, IDA PMID:8477670; enables, IDA PMID:11017780
- ALB: enables, TAS PMID:21147258

thyroxine 5'-deiodinase activity (molecular function, GO:0004800)
- dio2: enables, ISS

thyroxine 5-deiodinase activity (molecular function, GO:0033798)
- dio3: enables, ISS

ubiquitin-protein transferase activity (molecular function, GO:0004842)
- ube2s: contributes to, ISS

voltage-gated calcium channel activity (molecular function, GO:0005245)
- O57483: enables, ISS

zinc ion binding (molecular function, GO:0008270)
- apip: enables, ISS

T-tubule (cellular component, GO:0030315)
- O57483: located in, ISS

anaphase-promoting complex (cellular component, GO:0005680)
- ube2s: part of, ISS

apical plasma membrane (cellular component, GO:0016324)
- SCNN1B: located in, ISS

cell body (cellular component, GO:0044297)
- Q52QH9: located in, ISS (part of mesenchymal stem cell)
- Q52QH6: located in, ISS (part of mesenchymal stem cell)
- Q52QH8: located in, ISS (part of mesenchymal stem cell)
- Q52QH7: located in, ISS (part of mesenchymal stem cell)

chromosome, telomeric region (cellular component, GO:0000781)
- stn1: located in, ISS

cytoplasm (cellular component, GO:0005737)
- Myo1c (Unconventional myosin-Ic): located in, EXP PMID:9786971
- CRYAA (Alpha-crystallin A chain): located in, ISS
- Q52QH9: located in, ISS (part of mesenchymal stem cell)
- ar: located in, ISS
- cirbp: located in, ISS
- Q52QH6: located in, ISS (part of mesenchymal stem cell)
- Q52QH8: located in, ISS (part of mesenchymal stem cell)
- BLVRB: located in, ISS
- bdh2: located in, ISS
- Q52QH7: located in, ISS (part of mesenchymal stem cell)

cytoplasmic vesicle (cellular component, GO:0031410)
- Myo1c: located in, ISS

cytoplasmic vesicle membrane (cellular component, GO:0030659)
- SCNN1B: located in, ISS

endoplasmic reticulum membrane (cellular component, GO:0005789)
- cisd2: located in, ISS
- dio2: located in, ISS

endosome (cellular component, GO:0005768)
- CTSE: located in, ISS

endosome membrane (cellular component, GO:0010008)
- dio3: located in, ISS

extracellular region (cellular component, GO:0005576)
- P82824 (Ranatuerin-9): located in, EXP PMID:9784389
- P82820 (Ranatuerin-5): located in, EXP PMID:9784389
- P82741 (Ranatuerin-1): located in, EXP PMID:9784389
- P82822 (Ranatuerin-7): located in, EXP PMID:9784389
- gnrh2: located in, ISS
- gnrh1: located in, ISS
- P39084: located in, IDA PMID:8144672
- P82821 (Ranatuerin-6): located in, EXP PMID:9784389
- P82823 (Ranatuerin-8): located in, EXP PMID:9784389
- P82780 (Ranatuerin-3): located in, EXP PMID:9784389
- fshb: located in, ISS
- pomc (Pro-opiomelanocortin): located in, ISS
- ppy (Pancreatic polypeptide): located in, ISS
- P82819 (Ranatuerin-4): located in, EXP PMID:9784389
- P31779: located in, IDA PMID:8477670
- P82742 (Ranatuerin-2): located in, EXP PMID:9784389
- ALB: located in, IDA PMID:21147258
- cga: located in, ISS

filopodium (cellular component, GO:0030175)
- Q52QH9: located in, ISS (part of mesenchymal stem cell)
- Q52QH6: located in, ISS (part of mesenchymal stem cell)
- Q52QH8: located in, ISS (part of mesenchymal stem cell)
- Q52QH7: located in, ISS (part of mesenchymal stem cell)

follicle-stimulating hormone complex (cellular component, GO:0016914)
- fshb: part of, ISS
- cga: part of, ISS

lamellipodium (cellular component, GO:0030027)
- Q52QH9: located in, ISS (part of mesenchymal stem cell)
- Q52QH6: located in, ISS (part of mesenchymal stem cell)
- Q52QH8: located in, ISS (part of mesenchymal stem cell)
- Q52QH7: located in, ISS (part of mesenchymal stem cell)

membrane (cellular component, GO:0016020)
- RHO: located in, ISS

mitochondrial inner membrane (cellular component, GO:0005743)
- mt-cyb (Cytochrome b): located in, ISS

mitochondrial outer membrane (cellular component, GO:0005741)
- cisd2: located in, ISS

nuclear speck (cellular component, GO:0016607)
- fyttd1: located in, ISS

nucleoplasm (cellular component, GO:0005654)
- fyttd1: located in, ISS

nucleus (cellular component, GO:0005634)
- CRYAA: located in, ISS
- ar: located in, ISS; located in, IDA PMID:13129498
- cirbp: located in, ISS
- np (Nucleoplasmin): located in, EXP PMID:16646973
- stn1: located in, ISS

photoreceptor disc membrane (cellular component, GO:0097381)
- RHO: located in, ISS

plasma membrane (cellular component, GO:0005886)
- Myo1c: located in, EXP PMID:9786971
- SCNN1B: located in, ISS
- dio3: located in, ISS
- RHO: located in, ISS

sodium channel complex (cellular component, GO:0034706)
- SCNN1B: part of, ISS
